Organism: Homo sapiens
Source: Enrichr library Rummagene signatures
Set type: gene sets mined from supplementary tables of open-access papers
Resource: https://rummagene.com/

Labelled down (72):
TMSB10, AKAP13, SULF1, MT2A, ITGA2, WNT5A, CD276, AXL, THBS2, ZNF532, MGST1, ADAM19, GBP1, CALU, CRISPLD2, AMOTL1, INSR, RAB34, RRAS, MSC, TAGLN, FAT1, NOTCH2, TNFAIP6, PTPRE,
PXDN, MECOM, COL5A1, TCEAL7, FAM114A1, MT1X, TMEM98, PLOD1, ZYX, ENG, UACA, ACTA2, DKK3, ARPC2, MFAP4, RNF24, ANO6, PLPP1, S100A16, EMP3, SELENOM, LUM, LAMB1, GLIPR2, GBP2,
NRP1, KDELR3, MGP, PDLIM7, SERPINH1, COL1A2, CNN2, SLC16A1, RCN3, SLC1A5, ITGA5, GBP3, CKS2, EPS8, MFAP2, GPC6, WWTR1, TMEM45A, FAP, RUNX1, CAV1, JAG1

Gene list: PMC7471622-mmc5.xlsx-down Wih Age NB adult-Unnamed 3
Study: PMC7471622
